PMC4264417 F1
Homo sapiens, Enrichr library PFOCR Pathways 2023

Study: PMC4264417
Set type: genes read from a pathway figure of a published paper
Resource: https://pfocr.wikipathways.org/

Genes (9):
TYR, MTOR, EGFR, EED, EGF, PDK2, RHEB, PTEN, DEPTOR
